PC(18:3(6Z,9Z,12Z)/24:0)
Homo sapiens, Harmonizome dataset HMDB Metabolites of Enzymes

Link: http://www.hmdb.ca/metabolites/HMDB08190
Set type: metabolite
Association: protein-metabolite associations by manual literature curation
Measurement: association by literature curation

Genes (77):
- PLA2G1B (phospholipase A2 group IB)
- PLA2G4F (phospholipase A2 group IVF)
- PLD6 (phospholipase D family member 6)
- PITPNM2 (phosphatidylinositol transfer protein membrane associated 2)
- ARFGAP1 (ARF GTPase activating protein 1)
- PLD2 (phospholipase D2)
- LYPLA1 (lysophospholipase 1)
- PLD4 (phospholipase D family member 4)
- PLA2G2C (phospholipase A2 group IIC)
- PLA2G12B (phospholipase A2 group XIIB)
- PLA2G12A (phospholipase A2 group XIIA)
- PLA2G6 (phospholipase A2 group VI)
- PLA2G2D (phospholipase A2 group IID)
- LCAT (lecithin-cholesterol acyltransferase)
- ATP11B (ATPase phospholipid transporting 11B (putative))
- PLA2G5 (phospholipase A2 group V)
- PLTP (phospholipid transfer protein)
- BDH1 (3-hydroxybutyrate dehydrogenase 1)
- CLC (Charcot-Leyden crystal galectin)
- PITPNB (phosphatidylinositol transfer protein beta)
- PLA2G4A (phospholipase A2 group IVA)
- PCYT1A (phosphate cytidylyltransferase 1A, choline)
- SGMS1 (sphingomyelin synthase 1)
- PLSCR3 (phospholipid scramblase 3)
- PLSCR4 (phospholipid scramblase 4)
- ABCB4 (ATP binding cassette subfamily B member 4)
- ATP8A2 (ATPase phospholipid transporting 8A2)
- ATP10A (ATPase phospholipid transporting 10A (putative))
- PLA2G3 (phospholipase A2 group III)
- LPCAT2 (lysophosphatidylcholine acyltransferase 2)
- CEPT1 (choline/ethanolamine phosphotransferase 1)
- PLD1 (phospholipase D1)
- CHKA (choline kinase alpha)
- PEBP4 (phosphatidylethanolamine binding protein 4)
- ATP8B2 (ATPase phospholipid transporting 8B2)
- ATP10B (ATPase phospholipid transporting 10B (putative))
- PLA2G2E (phospholipase A2 group IIE)
- PLA2G4C (phospholipase A2 group IVC)
- PITPNM1 (phosphatidylinositol transfer protein membrane associated 1)
- PLA2G4D (phospholipase A2 group IVD)
- LPCAT1 (lysophosphatidylcholine acyltransferase 1)
- PLSCR1 (phospholipid scramblase 1)
- PCYT1B (phosphate cytidylyltransferase 1B, choline)
- PNPLA6 (patatin like domain 6, lysophospholipase)
- PEBP1 (phosphatidylethanolamine binding protein 1)
- PLCD3 (phospholipase C delta 3)
- PITPNM3 (PITPNM family member 3)
- LRAT (lecithin retinol acyltransferase)
- SCGB1A1 (secretoglobin family 1A member 1)
- PLD3 (phospholipase D family member 3)
- PLA2G2A (phospholipase A2 group IIA)
- ATP8B1 (ATPase phospholipid transporting 8B1)
- ATP8B4 (ATPase phospholipid transporting 8B4 (putative))
- LPCAT3 (lysophosphatidylcholine acyltransferase 3)
- ATP10D (ATPase phospholipid transporting 10D (putative))
- LYPLA2 (lysophospholipase 2)
- PLSCR2 (phospholipid scramblase 2)
- ATP9A (ATPase phospholipid transporting 9A)
- PLA2G10 (phospholipase A2 group X)
- PCTP (phosphatidylcholine transfer protein)
- PTDSS1 (phosphatidylserine synthase 1)
- PLSCR5 (phospholipid scramblase family member 5)
- PLA2G4E (phospholipase A2 group IVE)
- ATP8A1 (ATPase phospholipid transporting 8A1)
- SGMS2 (sphingomyelin synthase 2)
- ATP11A (ATPase phospholipid transporting 11A)
- CHPT1 (choline phosphotransferase 1)
- PLA2G4B (phospholipase A2 group IVB)
- PLA2G15 (phospholipase A2 group XV)
- PLB1 (phospholipase B1)
- PEMT (phosphatidylethanolamine N-methyltransferase)
- MOGAT2 (monoacylglycerol O-acyltransferase 2)
- ATP8B3 (ATPase phospholipid transporting 8B3)
- ATP11C (ATPase phospholipid transporting 11C (ATP11C blood group))
- PLA2G2F (phospholipase A2 group IIF)
- PITPNA (phosphatidylinositol transfer protein alpha)
- APOA5 (apolipoprotein A5)
